Organism: Rattus norvegicus
Source: SMPDB, Enrichment Map gene sets
Note: members projected from human orthologs

Genes (9):
- B4galt1 (beta-1,4-galactosyltransferase 1)
- Cant1 (calcium activated nucleotidase 1)
- Cmpk1 (cytidine/uridine monophosphate kinase 1)
- G6pc1 (glucose-6-phosphatase catalytic subunit 1)
- Galt (galactose-1-phosphate uridylyltransferase)
- Lalba (lactalbumin, alpha)
- Nme2 (NME/NM23 nucleoside diphosphate kinase 2)
- Slc2a1 (solute carrier family 2 member 1)
- Ugp2 (UDP-glucose pyrophosphorylase 2)

Pathway: Lactose Synthesis
Identifier: SMP0000444
